Organism: Arabidopsis thaliana
Source: miEAA, GO Annotations indirect mature

microRNAs (4):
ath-miR156a-5p, ath-miR156f-5p, ath-miR159a, ath-miR408-3p

microRNA set: anther development (GO:0048653)
